# cell-cell adhesion involved in gastrulation

Organism: Danio rerio
Source: Gene Ontology annotations
Aspect: biological process
Evidence codes: IMP mutant phenotype

The attachment of one cell to another cell affecting gastrulation.

Genes annotated directly (1):
- cdh1 (cadherin 1, type 1, E-cadherin (epithelial)): acts upstream of or within, IMP PMID:19404452

Identifier: GO:0070586
Parent terms: is a cell-cell adhesion; part of gastrulation
Child terms with annotated genes: cell-cell adhesion involved in mesendodermal cell migration (1)
